GO term: secondary piRNA processing
Species: Macaca mulatta
Database: Gene Ontology annotations
Description: A process leading to the generation of a functional secondary piRNA, involving a self-perpetuating piRNA loop, often called the ping-pong cycle, in which piRNAs are amplified by pairing with complementary transcripts (for example the transposable element mRNA target). In Drosophila, the processing involves the piwi proteins aubergine and Argonaute 3 and in mice, the piwi proteins Piwil2 and Piwil4.
Identifier: GO:0140965
Synonyms: ping-pong derived piRNA; secondary piRNA biogenesis; secondary PIWI-associated RNA processing
Parent terms: is a piRNA processing
Aspect: biological process
Evidence codes: IEA electronic annotation

Genes annotated directly (2):
- GTSF1 (gametocyte specific factor 1): involved in, IEA
- PIWIL2 (piwi like RNA-mediated gene silencing 2): involved in, IEA
